Disease: uremia
Species: Xenopus tropicalis
Database: Alliance of Genome Resources disease annotations
Description: A clinical syndrome associated with the retention of renal waste products or uremic toxins in the blood. It is usually the result of RENAL INSUFFICIENCY. Most uremic toxins are end products of protein or nitrogen CATABOLISM, such as UREA or CREATININE. Severe uremia can lead to multiple organ dysfunctions with a constellation of symptoms.
Identifier: DOID:4676
Synonyms: uremia of renal origin; uremias
Parent terms: is a kidney failure
Child terms with annotated genes: hemolytic-uremic syndrome (25)
Evidence codes: IEA electronic annotation

Associated genes (17):
- agl (amylo-alpha-1,6-glucosidase and 4-alpha-glucanotransferase): implicated via orthology, IEA based on Agl (Rno)
- alpl (alkaline phosphatase, liver/bone/kidney): marker via orthology, IEA based on Alpl (Rno)
- anks6 (ankyrin repeat and sterile alpha motif domain containing 6): implicated via orthology, IEA based on Anks6 (Rno)
- comt (catechol-O-methyltransferase): implicated via orthology, IEA based on COMT (Hsa)
- comt.2 (catechol-O-methyltransferase gene 2): implicated via orthology, IEA based on COMT (Hsa)
- edn1 (endothelin 1): marker via orthology, IEA based on Edn1 (Rno)
- fgf23 (fibroblast growth factor 23, gene 1): marker via orthology, IEA based on Fgf23 (Rno)
- fgf23.2 (fibroblast growth factor 23, gene 2): marker via orthology, IEA based on Fgf23 (Rno)
- hnrnpd (heterogeneous nuclear ribonucleoprotein D): implicated via orthology, IEA based on Hnrnpd (Rno)
- LOC100135405 (uncharacterized LOC100135405): implicated via orthology, IEA based on COMT (Hsa)
- LOC116408818 (parathyroid hormone 4-like): marker via orthology, IEA based on Pth (Rno)
- mstn (myostatin, gene 1): marker via orthology, IEA based on Mstn (Rno)
- mstn.2 (myostatin, gene 2): marker via orthology, IEA based on Mstn (Rno)
- nos2 (nitric oxide synthase 2): marker via orthology, IEA based on Nos2 (Rno)
- ptk2 (protein tyrosine kinase 2): marker via orthology, IEA based on Ptk2 (Rno)
- retn.3 (resistin, gene 3): marker via orthology, IEA based on RETN (Hsa)
- th (tyrosine hydroxylase): marker via orthology, IEA based on Th (Rno)

Further genes annotated to more specific terms (25):
- pla2g7 (phospholipase A2 group VII)
- adamts13 (ADAM metallopeptidase with thrombospondin type 1 motif 13)
- LOC100491968 (complement C3)
- LOC100492966 (A.superbus venom factor 1)
- LOC100497496 (coagulation factor XIII B chain)
- plat (plasminogen activator, tissue)
- f2 (coagulation factor II, thrombin)
- LOC100497762 (complement C3)
- LOC100492134 (complement C3)
- cd36 (CD36 molecule (CD36 blood group))
- c1galt1c1 (C1GALT1 specific chaperone 1)
- cfh (complement factor H)
- LOC100497748 (thrombomodulin)
- LOC100497957 (coagulation factor XIII B chain)
- svep1l (sushi, von Willebrand factor type A, EGF and pentraxin domain containing 1 like)
- cfi (complement factor I)
- cfb (complement factor B)
- mbl2 (mannose binding lectin 2)
- LOC101734099 (complement C3)
- LOC108646250 (complement C3)
- cd36l (CD36 molecule (thrombospondin receptor)-like)
- LOC100497914 (complement C3)
- cfhr5 (complement factor H related 5)
- c3 (complement C3)
- thbd (thrombomodulin)
